Transcription factor: PGR (progesterone receptor)
Species: Homo sapiens
Database: ChEA3, ReMap ChIP-seq library
Content: genes near the strongest ChIP-seq peaks of the factor, merged over experiments

Putative targets (1453):
MIR4505, ZMYND8, MIR4429, RNU6-450P, MIR21, PARD6B, RNU2-13P, RNA5SP85, KRT15, KRT19, MIR6510, PLEC, MIR4669, GRHL2, MALAT1, RN7SL636P, PIEZO1, CUEDC1, RNA5SP84, BCAS4, SLC6A6, LINC00111, GRINA, NEAT1, MIDEAS,
KRT7, ARRB1, KRT13, LINC00592, LINC02874, RIPOR3, TNS3, FKBP5, MT-TR, MT-ND4L, MT-ND3, MT-ND4, MT-TG, RNA5SP124, MIR326, LINC01977, MT-CO3, MT-TH, MT-TS2, MT-ATP6, MT-TL2, MT-ND5, MT-ATP8, MT-TK, KRT80,
MT-CO2, MT-TD, MT-TS1, LINC00963, MT-CO1, MT-TY, UPK2, MT-TC, MT-TN, MT-TA, MIR612, MT-TW, BCL9L, MT-ND2, MT-TM, MT-TQ, GATA3, MT-TI, GATA3-AS1, MT-ND1, MT-TL1, MT-ND6, MT-TE, MT-CYB, BMP7-AS1,
MIR5093, ZNF217, MIR4492, CBX4, MT-TT, MT-RNR2, MT-TV, MT-TP, DCST1-AS1, HSPB1, LINC01270, UBC, NIBAN2, ADAM15, MIR661, MT-RNR1, MT-TF, AHNAK, EEIG1, S100A10, MIR5188, SEMA4B, LAMA5, RN7SL346P, ARMC12,
RN7SL688P, KRT7-AS, DCST1, DCST2, IRF2BPL, MIR6757, MIR1204, MIR6076, LINC02288, EDN1, PEDS1-UBE2V1, PEDS1, LINC01978, TNK2-AS1, ZDHHC7, LINC01714, KRT86, PVT1, CALML3-AS1, RNU7-195P, PELATON, CALML3, EFNA4, RN7SL215P, MLPH,
LINC01979, PXN, TNK2, DSTN, BFSP1, KIAA0513, LINC02038, SULF2, ERLNC1, RNU6-430P, RN7SKP69, PREX1, RN7SL381P, RHOB, MIR6747, CCDC85C, LINC00880, RNU7-14P, ARHGAP35, TMEM268, MIR6775, RNU6-497P, CLMB, CLMN, SNORA50C,
SNORD104, SNHG25, LINC01754, SNORA11B, TRIB3, KRT36, RN7SL674P, RNU7-54P, CA4, TNS2, RNU1-7P, MIR6811, DPM2, LINC01303, LAMA5-AS1, KIAA0232, IRF2BP2, EFNA3, RPS21, PRRC2B, ZBTB7B, CDT1, CACNG4, HES1, MIR4714,
MIR151B, MIR342, GINS2, BMP7, NAV2-AS3, ERN1, IER5L, PRLR, ABALON, RNU6-1079P, ABLIM3, SPRYD3, TSKU, MIR6822, MIR5694, MIR3074, LLGL2, KRT18, LINC02457, CRIP2, EEF1G, CHKA, YTHDF1, BCAR1, XBP1,
WWC3-AS1, MIR27B, MIR5581, KRT8, LINC01271, OSGIN1, SCYL1, MIR23B, CSRNP1, ITPKB-IT1, TBX2, CSNK1D, NDST1-AS1, MIR6787, PRR34-AS1, MIRLET7BHG, PRR34, NFKBIA, TNRC18, SCD, NDST1, RNU6-927P, LINC01554, LINC02875, TBX2-AS1,
LINC02292, TBX4, ETNK2, PGCKA1, RNA5SP429, METTL27, MIR6732, MIR4729, CBX8, PKP1, ST3GAL1, NAIF1, SLC25A25, MIR6504, MATCAP1, GALK1, FOS, UBE2V1, LINC00899, BCL2L1, CALML5, MIR6827, SOX13, FBXO32, HEXIM1,
RN7SL862P, LINC01273, MIR6829, CREB3L2, RNU6-563P, PLCD3, LINC01447, ACBD4, KLF6, AKR1D1, C6orf132, RNU6-588P, ST3GAL4, EFNA1, GSEC, MIR4725, TSEN54, MIR365B, PLEK2, MIR1208, RNU6-1138P, CRIP1, TRAF3IP2, SPATC1, SIAH2-AS1,
CASKIN2, SACK1A, EXOC3L1, LINC00184, LINC00173, IER5, LPIN3, FAM174B, MIR4530, EHD4-AS1, PARP10, BLOC1S4, PIP5KL1, BHLHE40-AS1, CEBPB-AS1, ITPKB-AS1, CEBPB, CAPN2, ZFP36, CDH1, LENEP, E2F4, PLEKHF2, MIR4450, SIAH2,
RN7SL473P, IP6K3, BHLHE40, MRPS23, NOL3, VEZF1, ZC3H12A, METRN, TPRN, RNU6ATAC7P, LITATS1, TNNT2, SBNO2, PTTG1IP, PLEKHG2, HSD11B2, EMP2, RN7SL66P, BAIAP2, ZFP36L1, HDAC11-AS1, RN7SL277P, TMEM203, NDOR1, RN7SL600P,
STK11, HDAC11, CRACR2B, BAIAP2-DT, MAL, MBTPS1, SLC50A1, SLC16A3, MIR4738, CXXC5-AS1, UNK, PRR15L, LINC02692, EMILIN3, WIPI1, PDCD4, ARID1A, NPW, ZNF598, RN7SL219P, ZNHIT2, LINC00974, MIR3936HG, RN7SL706P, CMBL,
SLC22A5, MIR33B, PDCD4-AS1, NHERF2, MIR6777, FBXL16, TM7SF2, MRFAP1L1, PMEPA1, CD151, ARFGEF2, H3-3B, DDIT4, ANXA2, ANTKMT, MRPL49, SDC4, FAU, NKILA, PNPO, TEDC1, ULK3, LINC01348, SP2-AS1, MIR193A,
SLC48A1, SSNA1, MIR3161, ABCC5-AS1, MIR6882, ANAPC2, MIR554, MIR5691, RNU6-993P, PRCC, CXXC5, LINC00881, FBRSL1, ERRFI1, EDN2, TXNIP, SLC38A2, VDR, WWC3, NINJ1, LINC00887, C11orf91, APRT, CPLX3, PAK4,
CKS1B, SHC1, MIR4258, PTGDS, TUFT1, ITGB4, ELMO3, NAT9, SREBF1, ADAMTSL4-AS1, PLCG1-AS1, KLHL38, CSRP1, MIR4257, SLC38A12, VPS37C, MESP2, GPR37L1, ID1, MRPL24, FLAD1, DPM3, RN7SKP145, HEXIM2, RNA5SP449,
MIR6871, DDIT4-AS1, FRMD8, MIR3193, MIR3936, PNPLA2, LINC02354, NRSN2-AS1, SORL1, SLCO4A1, RHOH, TEAD3, SPDEF, LINC01762, LINC00862, MIR7109, CTBP2, HILPDA, NFE2L1, PLCG1, ZC3H7A, ADAMTSL4, KDM4B, B4GALT1-AS1, MIR3616,
DNAJC5B, CT62, MYO15B, GSN-AS1, HS1BP3-IT1, MED13L, RN7SL445P, PRRT3-AS1, RNF208, CREB3L4, LCNL1, CRISPLD2, CTSZ, LINC00964, B4GALT1, CYB561, PRRT3, SLC39A1, RN7SL251P, ISG20L2, RNA5SP45, PLEKHF1, METTL25B, ANKRD11, S100P,
MAFK, ARRDC1, CYSRT1, PPP1R16A, HSF4, HIP1R, SPG7, NRSN2, KIFC2, ZFTRAF1, MIR328, HJV, TLE1, FOXH1, NCOA3, MIR6737, P2RY6, TSPAN15, PYGB, LRIG1, BCAS1, CRELD1, HAGHL, DUSP1, CCDC78,
MIR6751, RNF224, ESR1, CCN5, PIM3, MEAF6, LINC00160, IMPDH1, LINC02481, LINC02139, LCN12, OGFR-AS1, AMOTL2, OGFR, LTBP3, EGOT, NHERF1, LINC00479, MIR3615, MYOF, TECR, PKD2L1, RNU6-1324P, CARINH, GPAA1,
S100A13, MRGBP, TONSL, RN7SKP155, CHTOP, BFSP2-AS1, MIR6847, SYNGR3, SLC25A45, ZMIZ1, OLMALINC, CGN, BAG3, ATP6V1G1, KRT35, MT2A, MCL1, S100A1, PER1, LINC01353, MIR6821, GFER, EXOSC4, NOXO1, LINC00112,
C9orf152, TK1, AFMID, DIDO1, IL17RC, DRAIC, PYGO2, BTG2-DT, RNU6-882P, MIR6784, BTG2, RNU6-968P, SCAMP2, EPB41L4B, HDAC7, GID8, LINC01970, LRRC8A, LINC02289, KYAT1, COL9A3, TAGLN2, TMEM43, CHCHD4, MAPKAPK2,
RHOD, MTSS2, THSD4, PNMA1, RNU1-108P, LINC00885, RNU6-392P, FJX1, CRTC2, MESP1, JTB, MIR4756, RN7SL563P, UBQLN4, MIR1302-5, SYT7, CA12, RNU1-103P, SLC34A3, LURAP1L-AS1, LMAN1L, CYP1B1, WDR24, LAMTOR2, ZMIZ1-AS1,
COPZ2, NEK6, ZMYND19, TUT1, CCR7, AP2S1, BRF2, HSD17B2, ARRDC1-AS1, THRB-AS1, THRB, MIR4296, SLC26A9, EHMT1, RECQL5, POLR2L, MIR6081, SAP30BP, DDB2, CBR3-AS1, PACSIN2, LINC00311, RAPGEF3, MIR152, TSPAN4,
MIR6785, PAXX, COL18A1-AS1, MIR3175, AKNA, SYVN1, TONSL-AS1, SREBF2, CYC1, MIR639, GNA12, EHF, LINC01522, DNAJB1, LINC01220, DENND3, RNU7-160P, CHD2, LINC01523, JRK, GREB1, CFAP418-AS1, CDK5RAP3, TMEM106C, LINC02015,
TRIM41, RNA5SP89, MAF1, ABHD12, MIR4638, MIR645, CD59, CCNL1, DEGS2, CTDSP2, TOB1, RHOF, PHLDA3, SH2D6, TMEM150A, USP39, RNF181, C8G, GPT, LINC02912, DNASE1L2, MIR6893, LINC02004, CAPG, SLC49A3,
TAF15, TOB1-AS1, AGO2, SP2, LINC01089, MIR3973, TRADD, ZHX3, RNU6-1248P, MROH1, AKT1, VAMP2, P4HB, GUCA1A, SETD1B, HPCAL1, FBXW5, PBXIP1, RNU4-2, RPLP1, RNU6-929P, JMJD8, ZBTB42, NUPR1, MIR635,
SLC4A8, KLF9, TRIM55, PPP1R37, HGH1, TUBB1, FBXL8, MIR620, RNU6-758P, CASTOR1, ALDH3A2, RAB25, PSCA, LTBR, RNU6-384P, PTPRJ-AS1, MAFF, WDR97, PDE6A, MIR3150BHG, RNU6-961P, ERICD, RN7SL575P, TSC2, SLC33A2,
MIR101-2, S100A16, MIR3150B, CIRBP, SHARPIN, MIDN, RNU6-227P, KRTCAP2, IL27, GSE1, AHNAK2, RNU2-11P, GEMIN7-AS1, VAMP5, ZDHHC1, NTHL1, RN7SL140P, TMEM270, TRIM46, TLE3, TYW2, S100A14, MIR3165, CDK5, FTH1,
ARHGDIA, RNU4ATAC15P, NAV2-AS2, MGP, PPP1R14D, GALNT6, COQ8B, LINC02029, ST6GALNAC1, RN7SL30P, RPL41, MPRIP, RNA5SP233, TRMT61A, TMEM210, RNU7-181P, MT1E, SYS1, SLC4A2, CHASERR, KIF23, TBL3, RNU4-1, SLCO4A1-AS1, SPINT1,
CDC42EP4, SPINT1-AS1, IL6ST, CABLES2, BRF1, RAI1, SNORD1A, RHOC, ACSF2, PA2G4, TRNP1, SNORD1B, TM4SF1-AS1, TM4SF1, ITPKC, CLIC3, MIR1205, ZC3H10, SNORA52, MAT2A, LINC01843, MTFR1L, ESYT1, SNORD1C, MIR4472-2,
PCGF3, SNHG16, MARK2, MIR6883, ENKD1, REN, CLBA1, SLC25A29, PMVK, SCNN1A, HOXC-AS1, CAPN9, S100A2, RNU6-564P, C16orf86, LINC02568, MIR4758, RPS10P7, JPT2, HOXC-AS2, MIR6854, PIP, ZMYND11, LINC01267, AMPD3,
RNF215, NDRG1, COA7, RNU6-446P, E4F1, ST6GALNAC4, GET4, ADD3, MIR3619, MED29, ABCC5, CCDC57, SNX27, GASAL1, HOXC9, LINC01298, PAF1, VPS28, TRIB1, NELFCD, PACSIN3, STUB1, PTK6, ECI1, SYS1-DBNDD2,
TTC6, MIR345, SYNGR2, MYBPH, PLA2G6, RN7SL672P, FOXA1, ALDOA, LRTOMT, ZNRD2-DT, ZNRD2, PRKCD, TTC39A-AS1, MIR5684, MIR365A, CLDN4, LINC02868, LRRC26, MIR5194, LPCAT1, NUMA1, RN7SKP223, YPEL2, LINC01426, ACTB,
ARHGAP17, SRGAP1, LMNA, EEF2K, DHCR24, MIR196A2, PACS2, MIR193B, MIR7111, RAB13, CHIT1, RNF151, GIPC1, SPATA2, RNU1-38P, SNORD118, VPS37B, EP400, RECQL4, CD82, LGALS3, RNA5SP74, RN7SL541P, LRRC14, MEX3A,
JUNB, TUBD1, HOXC6, ABHD11, RREB1, FASN, TULP1, SNORA70E, TSPAN14, THRAP3, RPS6KB1, DPH7, SPNS2, ADM, PLEKHG6, KLC1, ODC1, SNORD83B, ADSS1, RASL10B, CYP1B1-AS1, VGLL4, LINC01972, IL20RA, QSOX1,
MIR3621, SNORA78, RNU1-52P, TMEM107, SNHG9, RPS2, MIR1469, RNA5SP321, NXPH3, CTSD, PIDD1, SNORA80B, FOXK2, HOXC8, SNAI1, LINC02067, SMIM5, RORC, LINC01344, RPLP2, CFLAR, EDC4, AQP2, CFAP45, HOXC-AS3,
HOXC10, USP10, NTMT1, TRIM7, RN7SL359P, MIR4259, ASIC3, RN7SL391P, LINC01132, SLC61A1, CABLES1, CD9, MDM2, ERBB3, FAM131A, BIRC7, FAM89B, TRIM14, JUP, SRMS, RNA5SP448, RARG, KDF1, ERLN, LINC00686,
BAG5, NKPD1, CIAO3, SAE1, AQP5, GGCT, ABHD2, LINC01485, ZC3H4, MIR193BHG, ATP5F1D, FNDC11, COA8, LINC02099, MIR26A2, LINC00589, TNFRSF1A, GPR137, TRPS1, PLCE1, MIR4478, MIR2117, JADE2, MIR2117HG, RNU6-487P,
SIVA1, LINC01101, LINC00323, MIR23A, DLGAP1-AS1, MAP1LC3B2, RNU7-30P, RNU6-406P, LINC00482, SNORA64, CKB, MIR27A, ACE, BICDL3P, CYGB, TMBIM1, PLXNB2, GPRC5C, MT1M, MIR24-2, SNORD83A, LINC02870, DLGAP1-AS2, MTFP1, RNVU1-34,
KRT5, IL17RE, ARHGEF17, PTPRJ, HDGF, FASTK, RPL10A, MARCHF10, PRDM1, MIR4654, BMF-AS1, SNORA10, NQO1, HSPA8, RTEL1-TNFRSF6B, N4BP3, BMF, SNORD14C, MUC1, PARD6A, SNORD14D, PITPNM2-AS1, C2orf68, PTGIS, MTA2,
ACD, CRAT, CPNE7, PLA2G15, PTPA, SNORD14E, TMEM105, SLC16A6, ESRRA, RNU6-1306P, SACK1A-AS1, SPIRE2, ACSL1, HM13-AS1, ARL8A, RNU6-456P, MIR135A2, PPP1R15B, PDLIM1, TRIM11, RTEL1, BCR, SSR2, STMN3, FOSL2,
MARVELD1, KCNK15, MIR1207, AQP6, ARHGAP26-IT1, SDC1, ESRP2, SCARB1, SHB, TMUB1, WDR26, PTGES, KCNK15-AS1, SLC26A2, DNAJC17, BAD, TRIM17, LRRC10B, CRABP2, RBCK1, MIR4488, ARC, ZFYVE19, LAD1, TFAP2C,
RN7SL265P, ATP1A1, RNA5SP137, RN7SL131P, SEC62, FBXL18, KAZALD1, MSX2, MAPK8IP3, CIRBP-AS1, LINC01629, SMCR2, UBALD2, TUBB4B, ITGB2-AS1, KRT78, SLC7A5, RAB20, PTRH1, COX4I2, NDUFS8, CDV3, CATSPERZ, LINC02482, MPI,
PPP4C, F11R, ID3, RN7SL126P, DENND4B, YWHAQ, TACR2, S100A4, MIR6745, RARA, FHL2, VESTAR, ITPRIP, S100A3, IL1R1, TFAP2A-AS1, RPS27, ADD3-AS1, RN7SL22P, TMEM129, RNF144B, TAF1C, SLC7A6, BCL6, BRWD1,
RNU4-47P, TACC3, ENDOU, GADD45G, SLC39A4, STC2, RNA5SP351, LINC01991, NR2F2-AS1, CYRIB, MIR7113, TMEM184A, AGAP3, H3C2, HSDL1, HSPG2, LINC01354, AK4, MIR4692, CA9, RHBDL1, MIR4691, DNAAF1, ADGRF1, LINC01730,
H2AC4, WWC1, C2CD4D, SYT8, FANCA, CITED2, PGP, PTPN1, BIRC5, MIR92B, TRMT112, PRDX5, RNU4-25P, TFAP2A, OPLAH, SNORD96A, FAM53B-AS1, RNU6-152P, NDUFB10, H3C3, DRC10, TPCN1, HEG1, H2BC3, TPM1,
SH2D4A, ANKRD35, SEMA4C, TPX2, CIPC, LINC01983, CDCA4, DIXDC1, GPR68, SLC60A1, LINC01883, AVIL, TOR2A, UQCC2, KCNK4, ACSS1, PUS1, ITGB6, RHPN1, NR1D1, ARHGEF39, SAT1, MIR3139, HOXC4, MIR5685,
LINC00525, FAH, CBARP, SNORD95, RHPN1-AS1, SALRNA3, BRWD1-AS1, DSP, SERPINA3, LINC01011, RNU2-19P, NQO2, ANKRD2, HDHD3, PDZK1, FYB2, SLC34A1, SEMA3C, KAT8, CNOT12, CTCF, DNAAF2, NTSR1, SLC25A13, THOC6,
HCFC1R1, NR2F2, SUSD6, COMTD1, NYNRIN, CTRB1, DEGS1, SLC10A6, EHBP1L1, PPM1J, GRAMD2A, TPRG1-AS1, MIR8086, TCIRG1, ZFYVE21, C19orf33, NEK10, MARK4, UVRAG, MB21D2, LURAP1L, TNFRSF6B, H4C2, RNU7-103P, HOTAIR,
CHAD, XRCC3, GEMIN7, SULT2B1, CPT1A, ZFAT, MT1A, PHF20, TPM1-AS, MPRIP-AS1, SNORD43, HR, CLDN6, MIR6773, TPRG1, CPSF1, CA14, MIR3196, ARFGAP2, SNORA80A, TAT, CENPT, CANT1, CD160, IGFL2-AS1,
CNIH3, PDGFB, RNU6-147P, VAMP8, SNORD66, GGCX, RPS3, ATOH8, RN7SL356P, C9orf50, CDR2L, C18orf15, SLBP, RAC1, TTC16, RALB, SPTBN2, LINC00705, SNORD68, DCP2, RNU6-547P, MIR4680, TNFRSF12A, NR4A1, RNVU1-32,
RN7SL237P, BRICD5, BRWD1-AS2, RNU4-68P, SLC2A1-DT, NUTF2, RPL3L, BORCS6, NRN1L, EPB41L1, FOXO3, ROM1, ROPN1L-AS1, CCDC33, SLC2A1, C1orf116, AGR3, WBP1L, S100A5, MDS2, LINC02385, PKD1L1-AS1, NXNL2, TMEM63B, ART4,
SNORD15A, MIR320B1, ERP27, TMEM109, ANPEP, EML3, BRD4, RNU6-42P, MIR6513, IRF1, MAPKAPK3, ROPN1L, CLDN9, LDLRAD3, MLXIP, INTS1, ATP13A3, SLC16A5, ASAP3, ADAD2, LINC00659, ACTN1, ADGRG6, HOGA1, PLCB3,
CRYAB, H3-4, PWWP2B, SOD3, ARAP1, RHOBTB2, WDR59, RNU6-145P, RPL13, CISH, SNORD125, FLNB, TLCD3B, C19orf73, DOP1B, LINC00877, MIR3188, RPL3, PPFIA3, SERPINB6, CFAP276, MRPL14, ACTN1-DT, SNAPIN, RHO,
AGAP1-IT1, RN7SL441P, PPDPF, TRERNA1, MIR6742, CDC25B, CENPB, ELAPOR1, RNU6-1056P, ALDH3B1, SASH1, STARD10, LINC01620, HOXC11, EVA1A, PRDX2, NANOS3, REEP4, ANXA9, KCNG1, P2RY2, ESPL1, IGSF9, ST6GALNAC2, CATSPERH,
CD55, JUND, PPP1R14B, VPS51, RNU6-492P, TGM2, LINC02913, TOP6BL, MIR6753, CDKN1A, BCKDK, RACK1, PRPF19, COL18A1-AS2, ATP5F1E, RNF139-DT, NOD1, PLEKHA6, TBC1D10A, CAPN8, PANDAR, LINC01962, LRRC24, TMEM78, MIR2278,
ITGB2, CDK18, LINC01093
